Organism: Escherichia coli K-12
Source: Gene Ontology annotations
Aspect: biological process
Evidence codes: IEA electronic annotation

Genes annotated directly: involved in, IEA (10):
- wcaA (UDP-glucuronate:2-O-Ac-beta-D-Gal-(1->3)-alpha-L-Fuc-(1->4)-2/3-O-Ac-alpha-L-Fuc-(1->3)-beta-D-Glc-PP-Und beta-(1,3)-glucuronosyltransferase)
- wcaL (putative colanic acid biosynthesis glycosyl transferase WcaL)
- wcaF (colanic acid biosynthesis acetyltransferase WcaF)
- wcaM (putative colanic acid biosynthesis protein WcaM)
- wcaD (colanic acid polymerase)
- wcaK (colanic acid biosynthesis pyruvyl transferase WcaK)
- wcaC (colanic acid biosynthesis galactosyltransferase WcaC)
- wcaI (colanic acid biosynthesis fucosyltransferase WcaI)
- wcaB (colanic acid biosynthesis acetyltransferase WcaB)
- wcaE (GDP-Fuc:2/3-O-Ac-alpha-L-Fuc-(1->3)-alpha-D-Glc-PP-Und alpha-(1,4)-fucosyltransferase)

GO term: slime layer polysaccharide biosynthetic process
The chemical reactions and pathways resulting in the formation of polysaccharides in the slime layer, a diffused layer of polysaccharide exterior to the bacterial cell wall.
Identifier: GO:0045228
Synonyms: slime layer polysaccharide anabolism; slime layer polysaccharide biosynthesis; slime layer polysaccharide formation; slime layer polysaccharide synthesis
Parent terms: is a polysaccharide biosynthetic process; is a slime layer organization
